# GACCUCG

Organism: Homo sapiens
Source: miEAA, miRBase Seed family mature

microRNAs (1):
- hsa-miR-6790-3p
